Organism: Caenorhabditis elegans
Source: WormEnrichr library GO Cellular Component GeneRIF Predicted zscore
Set type: genes predicted for the term from their co-expression with genes already linked to it

Genes (200):
trcs-1, apx-1, lmtr-3, algn-6, Y41E3.7, rpt-1, picc-1, srdf-3, fath-1, rpn-7, T28B11.1, ubc-9, W02D9.2, M01H9.3, sqv-7, F33G12.3, Y106G6H.8, K10C3.4, C33A11.2, F36D4.5, oops-1, oma-2, K09E3.7, nhr-243, zyg-11,
par-5, Y73E7A.6, lst-4, egg-3, mdt-27, rml-1, snb-1, W05F2.3, W08F4.3, tag-321, pptr-2, arx-2, W06B4.1, F26G5.1, Y75D11A.3, clic-1, C09G9.1, B0001.4, trcs-2, daf-18, K03B4.2, T12G3.6, pigc-1, dvc-1, rab-8,
ipla-6, pup-2, atf-7, nhr-71, fsn-1, ing-3, cdc-42, haps-1, mina-1, tbc-20, vps-29, cyb-2.1, pqn-51, nyn-2, mex-5, dmd-9, xpo-1, Y73B6BL.23, F55A11.7, praf-3, mff-2, C04B4.2, allo-1, rnf-5, arl-8,
F58B3.6, let-92, F09G2.2, ran-4, bath-44, F14D2.15, plin-1, hxk-1, pho-5, lst-1, pas-1, F53E4.1, F48A11.4, pyk-1, T13F2.2, gras-1, hrdl-1, M01E5.3, C09H10.5, his-74, pas-6, W08E12.7, ccr-4, spn-4, puf-5,
gex-5, ced-2, M01E5.4, ppm-1.A, tbx-36, Y45G5AL.1, puf-6, jmjd-2, cyb-2.2, num-1, C17G10.13, pie-1, cutc-1, F30A10.3, Y39E4B.5, atg-3, abi-1, ZK632.9, mbk-2, supr-1, plp-1, mtm-6, T09F3.2, dsbn-1, vpr-1,
fbxa-170, pos-1, zer-1, Y49G5B.1, ced-9, air-1, gclm-1, ZC53.1, mex-1, mex-6, bath-41, slfl-5, vps-32.1, aakg-5, fem-2, rpt-5, F35C11.5, anat-1, sao-1, T09B9.1, gld-3, sup-17, ZK524.4, C48B4.9, cdc-25.1,
snap-1, osta-3, skn-1, slrp-1, Y57G11C.33, atg-18, suco-1, sgt-1, C05C10.5, F31B9.3, fbxa-215, vps-39, pzf-1, rnh-1.2, wdr-4, W06D11.3, pfn-1, ran-3, ulp-4, zipt-11, chin-1, wip-1, cpna-3, usip-1, ran-5,
pal-1, acl-14, xnd-1, F54D10.5, T27A8.2, R04D3.3, meg-1, R02F2.4, sel-11, samp-1, meg-2, plst-1, dhfr-1, C01G6.4, nhr-20, prom-1, Y50D4C.6, cyk-7, C49C3.6, pph-4.2, Y11D7A.7, ooc-3, ric-7, ikke-1, ccz-1

Gene set: early phagosome (GO:0032009)
